GOBP_TEMPERATURE_HOMEOSTASIS
Homo sapiens, MSigDB 2026.2.Hs, GO biological process

temperature homeostasis

Exact source: GO:0001659

Members (195):
SCTR, NOVA2, ADCYAP1, ADRB3, SLC25A4, KDM1A, ACOT13, ACOT11, EGR1, NOVA1, FH, APC, TLR4, MAP2K6, CPT2, GRB10, TRPM2, APPL2, GPR3, PRKAB1, IL18, PWWP2B, PLCL2, PRKAB2, SLC25A5,
PLCL1, HTR2A, TNFSF11, KDM6B, LEP, ADISSP, CEBPB, PTH2R, TRPV4, DRD2, LETMD1, DIO2, IRF4, ZNF516, HDAC3, CIDEA, TFE3, GRM5, NPR3, ADAM17, LPIN1, KSR2, DBH, ID1, PPARGC1A,
CD36, DECR1, NOTCH1, CXCR4, PCTP, PER2, MFAP2, ACHE, PTGES, ACTN3, WNT10B, IL15, ADIPOQ, FABP5, OMA1, GJA1, ACADVL, CMKLR1, ELOVL6, IP6K1, IL4, PM20D1, TNF, ABHD6, TNFRSF11A,
THRA, MC3R, FTO, OXTR, TLE3, HADH, IL4R, ACVR2B, NMU, JAK2, SORL1, FGF21, QKI, FLCN, PTGER3, ADORA1, RB1, SYK, BMAL1, CLSTN3, FOXC2, G0S2, LCN2, PRDM16, ACADL,
SLC25A44, PTGS2, TRPV2, EPAS1, BSCL2, SCT, FOXO1, STAT6, LNPEP, ZBTB7B, DNAJC28, LAMA4, TRPM8, NR1D1, ADRB1, SQSTM1, EDNRB, ALMS1, ALPL, CAV1, PDGFC, CLMB, DOCK7, HOXC10, NTSR1,
CNOT3, OXT, SLN, ALDH1A1, LEPR, CKB, ABAT, STK11, IGF1R, HCRT, FFAR4, SFXN5, NR1H3, BMP8A, RBPJ, ADRB2, PPARGC1B, VEGFA, GHRL, STAT3, MIMS1, RHEB, TSHR, S100B, OGT,
SCD, NRDC, IL18R1, THADA, ADAMTS5, IL1B, FABP4, HNRNPU, UCP3, PGAM5, ELOVL3, LGR4, YBX2, ATF4, GNAS, ESRRG, CCR2, ZNF423, DYNC1H1, PEMT, PLAC8, EHMT1, UCP1, PHOX2B, NOD2,
PRLR, ACSL1, DDIT3, NAPEPLD, UCP2, SIRT6, IL13, MFN2, NR1H2, SMARCA4, GATM, EBF2, OVOL2, ADIPOR2, MC5R, ADIPOR1, KDM3A, GADD45G, HSF1, ARRDC3
